Organism: Mus musculus
Source: miEAA, GO Annotations indirect mature

microRNAs (35):
mmu-miR-1195, mmu-miR-124-3p, mmu-miR-129-5p, mmu-miR-149-5p, mmu-miR-1928, mmu-miR-221-3p, mmu-miR-222-3p, mmu-miR-223-3p, mmu-miR-24-3p, mmu-miR-26a-5p, mmu-miR-290a-5p, mmu-miR-292a-5p, mmu-miR-301b-3p, mmu-miR-3087-3p, mmu-miR-3089-5p, mmu-miR-3098-3p, mmu-miR-329-3p, mmu-miR-340-5p, mmu-miR-344d-3p, mmu-miR-344e-3p, mmu-miR-3471, mmu-miR-362-3p, mmu-miR-376c-3p, mmu-miR-3964, mmu-miR-410-3p,
mmu-miR-425-5p, mmu-miR-466f-3p, mmu-miR-466i-3p, mmu-miR-466m-3p, mmu-miR-466o-3p, mmu-miR-484, mmu-miR-590-3p, mmu-miR-665-3p, mmu-miR-683, mmu-miR-804

microRNA set: Gtr1-Gtr2 GTPase complex (GO:1990131)
